Organism: Homo sapiens
Source: Enrichr library Rummagene transcription factors
Set type: gene sets mined from supplementary tables of open-access papers
Resource: https://rummagene.com/

Genes (44):
- HOXC9 (homeobox C9)
- GALNT3 (polypeptide N-acetylgalactosaminyltransferase 3)
- AFF3 (ALF transcription elongation factor 3)
- VCAM1 (vascular cell adhesion molecule 1)
- SKAP2 (src kinase associated phosphoprotein 2)
- ITGB3 (integrin subunit beta 3)
- PTPN22 (protein tyrosine phosphatase non-receptor type 22)
- HLA-DRB1 (major histocompatibility complex, class II, DR beta 1)
- INPP4B (inositol polyphosphate-4-phosphatase type II B)
- ADAMTS12 (ADAM metallopeptidase with thrombospondin type 1 motif 12)
- TMEFF2 (transmembrane protein with EGF like and two follistatin like domains 2)
- NALF1 (NALCN channel auxiliary factor 1)
- NLGN4Y (neuroligin 4 Y-linked)
- TRHDE (thyrotropin releasing hormone degrading enzyme)
- SULT1B1 (sulfotransferase family 1B member 1)
- EMB (embigin)
- UTY (ubiquitously transcribed tetratricopeptide repeat containing, Y-linked)
- SLC6A15 (solute carrier family 6 member 15)
- MRPS6 (mitochondrial ribosomal protein S6)
- HLA-DRB3 (major histocompatibility complex, class II, DR beta 3)
- CNTNAP3C (contactin associated protein family member 3C)
- GRIA1 (glutamate ionotropic receptor AMPA type subunit 1)
- CNTNAP3B (contactin associated protein family member 3B)
- KCTD4 (potassium channel tetramerization domain containing 4)
- ENTPD3 (ectonucleoside triphosphate diphosphohydrolase 3)
- PCDH7 (protocadherin 7)
- HLA-DRB5 (major histocompatibility complex, class II, DR beta 5)
- GASK1B (golgi associated kinase 1B)
- HOXC8 (homeobox C8)
- SERPINB7 (serpin family B member 7)
- ADAMTS5 (ADAM metallopeptidase with thrombospondin type 1 motif 5)
- KLHL4 (kelch like family member 4)
- CORO2B (coronin 2B)
- NETO2 (neuropilin and tolloid like 2)
- DCC (DCC netrin 1 receptor)
- CDCP1 (CUB domain containing protein 1)
- HLA-DRB4 (major histocompatibility complex, class II, DR beta 4)
- CNTNAP3 (contactin associated protein family member 3)
- PLXDC2 (plexin domain containing 2)
- SMOC1 (SPARC related modular calcium binding 1)
- ADGRL4 (adhesion G protein-coupled receptor L4)
- MMP16 (matrix metallopeptidase 16)
- GFPT2 (glutamine--fructose-6-phosphate transaminase 2)
- NLGN4X (neuroligin 4 X-linked)

Gene set: PMC3985196-317853.f1.pdf-52-HOXA9 HOXA9
Study: PMC3985196
